hereditary spherocytosis type 1
Homo sapiens, Rat Genome Database disease ontology annotations

A hereditary spherocytosis that has material basis in an autosomal dominant mutation of the ANK1 gene on chromosome 8p11.21.

Identifier: DOID:0110916
Synonyms: ANK1-RELATED CONDITION; ANK1-RELATED DISORDERS; hereditary spherocytosis 1; HS1; SPH; SPH1
Parent terms: is a autosomal dominant disease; is a autosomal recessive disease; is a hereditary spherocytosis
Evidence codes: EXP inferred from experiment; IAGP association of genotype and phenotype; ISS sequence or structural similarity

Genes annotated directly (4):
- ADD2 (adducin 2): ISS from MouseDO
- SPTA1 (spectrin alpha, erythrocytic 1): ISS from MouseDO
- ANK1 (ankyrin 1): EXP from CTD; IAGP from ClinVar; IAGP from OMIM; 7 more
- EPB42 (erythrocyte membrane protein band 4.2): ISS from MouseDO
